Cell type: Pericyte, Pancreas, Pancreatic cancer
Species: Mus musculus
Database: CellMarker 2.0
Cell Ontology: CL:0000669
Papers: Identification of Functional Heterogeneity of Carcinoma-Associated Fibroblasts with Distinct IL-6 Mediated Therapy Resistance in Pancreatic Cancer. Cancer discovery 2022 (PMID 35348629)
Tissue: Pancreas
Condition: Pancreatic cancer

Marker genes (2):
- Cspg4 (chondroitin sulfate proteoglycan 4): experiment (PMID 35348629)
- Mcam (melanoma cell adhesion molecule): experiment (PMID 35348629)
